# congenital myasthenic syndrome 4C

Organism: Rattus norvegicus
Source: Alliance of Genome Resources disease annotations
Evidence codes: IEA electronic annotation

A congenital myasthenic syndrome characterized by autosomal recessive inheritance of postsynaptic neuromuscular junction defects, early-onset muscle weakness, and low amplitude of the miniature endplate potential and current that has material basis in homozygous or compound heterozygous mutation in the CHRNE gene on chromosome 17p13.

Associated genes (1):
- Chrne (cholinergic receptor nicotinic epsilon subunit): implicated via orthology, IEA based on CHRNE (Hsa), Chrne (Mmu)

Identifier: DOID:0110679
Synonyms: CMS1D; CMS4C; CMS Id; congenital myasthenic syndrome 4C, associated with acetylcholine receptor deficiency; congenital myasthenic syndrome associated with acetylcholine receptor deficiency; congenital myasthenic syndrome type Id
Parent terms: is a autosomal recessive disease; is a congenital myasthenic syndrome 4
